tRNA aminoacylation
Nakaseomyces glabratus CBS 138, Gene Ontology annotations

The chemical reactions and pathways by which the various amino acids become bonded to their corresponding tRNAs. The most common route for synthesis of aminoacyl tRNA is by the formation of an ester bond between the 3'-hydroxyl group of the most 3' adenosine of the tRNA and the alpha carboxylic acid group of an amino acid, usually catalyzed by the cognate aminoacyl-tRNA ligase. A given aminoacyl-tRNA ligase aminoacylates all species of an isoaccepting group of tRNA molecules.

Identifier: GO:0043039
Synonyms: aminoacyl-tRNA biosynthesis; aminoacyl-tRNA biosynthetic process; tRNA charging
Parent terms: is a tRNA metabolic process; is a amino acid activation
Child terms with annotated genes: tRNA aminoacylation for protein translation (31)
Aspect: biological process
Evidence codes: IEA electronic annotation

Genes annotated directly: acts upstream of or within, IEA (8):
CAGL0C01947g, CAGL0H08602g, CAGL0G01606g, CAGL0F01133g, FRS2, CAGL0L04532g, CAGL0M12991g, ALA1

Further genes annotated to more specific terms (26):
- CAGL0A01760g
- CAGL0A02090g
- CAGL0A02112g
- CAGL0A02189g
- CAGL0D03542g
- CAGL0D06556g
- CAGL0E04400g
- CAGL0F08459g
- CAGL0G01364g
- CAGL0G03091g
- CAGL0G03311g
- CAGL0H05049g
- CAGL0H05775g
- CAGL0H05907g
- CAGL0H09372g
- CAGL0I05104g
- CAGL0I07579g
- CAGL0I08723g
- CAGL0J03652g
- CAGL0J07744g
- CAGL0J10230g
- CAGL0K11726g
- CAGL0L08030g
- CAGL0L12606g
- CAGL0M08624g
- KRS1 (lysine--tRNA ligase KRS1)
